lateral subdivision of BNST
Homo sapiens, Harmonizome dataset Allen Brain Atlas Prenatal Human Brain Tissue Gene Expression Profiles

Set type: tissue
Association: gene-tissue associations by differential expression of gene across tissues
Measurement: gene expression by microarray

High expression (1289):
SCN5A, TMPRSS6, SRP14, VIPR2, IL23A, SERPINB9, VWA2, HTR1D, NPFF, MYOC, TBC1D3F, APOB, ELL3, MAGED4B, TRERF1, SCUBE1, IL19, PUM1, KHSRP, CABIN1, ZSCAN5B, OS9, RGS9, EPCIP, XCL1,
FGD5, MATCAP1, WIPI2, SST, NDN, CDH4, NOD2, TAC3, PTPDC1, MVB12B, ULK1, PRRC2B, LOC100288570, USP4, SLC19A3, CMIP, ZNF710, TIAM1, LOC728743, ARL3, SCN8A, TMEM268, HS3ST2, PLEKHM3, ATP1A1,
CYP26B1, LINC00999, LOC150776, TYW1, RPS6KA3, ANK3, SH3RF1, MAGED1, PHF21A, MBNL3, NSD3, AGTR1, ZKSCAN2, EMC1, AMBRA1, DNAJB12, DNAJC30, TNS2, IL1RAPL2, ZFHX3, ZFYVE27, STEAP1, NLGN2, UPF1, GLG1,
PIEZO2, TEKT2, HNRNPUL1, WFDC5, ARID5B, PNPLA6, TBC1D9B, DROSHA, GABRA3, RANBP3, USP22, FSTL5, XCL2, TUG1, SPECC1L, GNAS, LAMA3, TYK2, DLX6, ATP6V0A1, MYCBP2, ZC3H18, DUSP18, PDE7B, DIO3,
ATP2B4, GSK3A, CLSTN1, RNFT2, XPR1, ZCCHC14, LOC100128174, MORN4, PRKCA, PDIA3, LARP1, TGOLN2, ANKRD13C-DT, STOX2, KCNK13, PRRC2C, PTPRT, BBS1, RPP25, UBC, MAP3K5, JMJD7-PLA2G4B, TNMD, CLDN17, WDR6,
AGPAT4, GRM6, CPNE2, FOXRED2, ATXN2L, ANGPTL8, SEMA3F, NCDN, PNMA2, CCDC106, HS6ST2, LONP1, ZNF609, RASAL2, SRPRA, FRY, CPNE5, GPC2, FGF14, IKZF4, MAD1L1, KPNA1, MPHOSPH8, ZDHHC18, PIP4K2B,
BOLA1, NPFFR2, PLA2G4C, TCP11, CLIC5, SAXO5, LOC441204, NALF2, GRM7, AGFG1, ZYG11A, LOC401052, STIM1, RERE, ZIM2, PCP4L1, VANGL2, LINC01001, NPB, C19orf44, GDPGP1, TRIM32, RNASEL, NOP56, ZKSCAN1,
MGC2889, SYT10, PTPRR, SF3B3, SSR4P1, BPTF, FBXL22, WBP11, CCDC144A, RYR1, NPPB, DFFA, MYH2, BASP1, MADCAM1, TAB1, FNDC9, PLCB2, TSHZ2, POMZP3, DMP1, RBM19, CNTROB, SYT5, LMLN,
VIPR1, MAJIN, EBF1, BTNL8, NHLRC1, LRFN3, ZNF592, IQCN, TMEM259, TRIO, PAN2, PDE12, VPS35L, FGD1, ANKRD31, RPTOR, TCEAL4, CYP21A2, CFAP184, SPSB2, TADA3, XRCC1, DIO3OS, EPB41L1, LOC51145,
FMNL1, PENK, PRRT2, YTHDF1, LOC100507530, RNF208, NAT10, VSTM4, CHMP4B, KNOP1, TAS2R30, DSCAML1, POM121B, TXNDC5, CYP2E1, SLC18A2, TSPAN7, RNF103, ADAD2, ABCF3, ACTB, TAMM41, HMGXB3, ZNF503, GABRD,
TMEM35A, SGSM2, KRABD3, FTO, RUSC2, TXNDC16, CHMP2A, ENPP1, RTL8C, OPRM1, F2, SCAI, UBA1, C1orf35, ZMYM3, ADGRL1, PARP3, SLC24A4, RAPGEF4, MAP3K14, SV2C, DLX5, MEG3, RAB27B, STK31,
PER2, ASIC1, CENPVL1, KRTAP5-5, ABCC2, NELL1, PIP5K1C, TLE5, MMP10, AMZ1, PLCG2, ZBTB3, DPYSL5, EFTUD2, LOC100131170, ZFYVE26, MYO7B, CDH20, STX4, GRB10, C1orf74, STEAP2, DEFA3, ABCA13, ISL1,
NFE2L1, WIPF2, PCDH7, SYT1, PIGZ, PRODH, PRR14L, SRSF5, KLF5, HELZ, CNOT3, GYS1, ZNF804A, LRRC56, C5orf58, PDIA3P1, PEG10, IZUMO1, ADAMTS20, PJA1, MYADML2, PRR12, ANKRD11, LOC728470, LOC100294362,
APOBR, THRA, LHFPL4, SULT1A3, XKR7, GON4L, CTIF, ABCF1, ELMO2, RAB11FIP3, CC2D1A, CABLES2, SCAP, C3orf52, TMEM184C, DUOX1, CCDC177, CAMK1G, PHF2, ALK, POTEE, BRD2, PRPF8, C2CD2L, TERF2IP,
UNC5B, ZSWIM1, CHODL, LOC100147773, JADE2, PRRT1, SIX3, BEST3, GIGYF2, ACTG1, NPNT, SMKR1, BCKDK, TRAM2, GAS7, LOC441268, DNAJC8, ALDH5A1, MUL1, SCML4, DNAJC24, SLITRK1, CHD6, ELOA, C11orf96,
ACSL1, WDR31, WDR59, AKR1B1, ITM2C, MAK16, ATP6AP1, FMC1, GP1BA, BGLAP, RIMBP3, DIDO1, RAI1, SMAP2, CNTNAP5, MEGF8, FAM110A, ALPL, PPP1R16A, PIGQ, ARHGEF4, TEX29, XKR8, ACSM5, CHIA,
PNMA8B, SLC25A28, QRICH1, LOC730234, PAPPA, ZNF175, ATG9A, FTSJ3, MIR7-3HG, ZNF331, DDX28, OR7E91P, RNF40, CHTF18, HLA-DQA2, SMTN, DBNDD2, CD1E, SLC51A, GTPBP1, RTL8A, EFHC1, ERICH3, CABS1, LOC254028,
MACROH2A2, KDM2A, GRIN1, UBE3D, CCR7, RBM15B, COG1, UBAP2, DRC11, PTGFRN, FAIM2, NPIPB15, FLRT1, ZNF767P, ADAMTS16, CICP22, LAT, ARHGEF11, GNG4, EFCAB12, ACTA2, DNM1, TAF6L, MYH1, ZNF629,
FOXO1, LSAMP, ZNF785, YIPF3, SLCO4C1, RPAP1, SGSM1, SLC29A4P1, WIZ, ZC3H4, PVR, CSMD1, SCG2, C6orf89, CCDC73, SYTL5, TARBP1, RILPL1, DOCK10, ZC3H12B, F8A1, SPARCL1, GAD1, LOC100287590, HEMK1,
IFITM10, AP3D1, MAGEL2, DLG5, MAU2, HTR1F, SCG5, FER1L4, PRMT8, LDOC1, MROH2A, WNT7A, PRRG3, IFT122, SPATA16, RUBCN, CELF3, SGMS2, CARM1, SAFB2, DCTN1, FETUB, CACNA2D2, LRRC18, KRTAP10-1,
USP11, SUPT6H, TFCP2L1, NRDE2, LCMT1, PRKG1, TECPR2, SAYSD1, GSG1, SERPINE2, POLR3H, GSS, USP27X, LINC01000, PRPF31, L3MBTL1, GABRB2, BCL11B, DBH, CCDC40, HIRA, TBX18, REV3L, KDM5C, LIPI,
IK, MAEA, CLIP3, ITFG2, FKBPL, INSR, TMCC1, ATG9B, RIC8A, RTL6, ZDHHC11, SFI1, BABAM2, JAKMIP3, P2RY1, TSPYL2, DELEC1, GC, WAC-AS1, AHSG, ACTG2, CPLX4, TTC21A, KCNC1, PSD,
EFNA2, EPC1, NOL9, LHX8, RSPO2, CBX5, SPPL3, NUDT19, EFCAB6, LSMEM2, KIRREL1, TGFBRAP1, PRR19, PLD3, ARHGAP1, NSUN4, MNT, TRIT1, CX3CL1, PRDM4, LYPD1, TMEM91, SRRM2, SF3B2, LRRIQ4,
ZCCHC3, PKP4, ZNF473CR, GPHN, SND1, SLC9A1, PA2G4, AMIGO3, SLC8A2, ERICH6, KCNJ1, COX19, SNAPC4, THBS3, EI24, ADAMTS5, GBF1, PRKRIP1, EXOSC2, DDX24, BRAT1, SEMA5A, PTAFR, RPS6KA2, TMEM132A,
SMPDL3B, BFSP1, SF3A1, KRT15, SURF6, FAM234B, PHKG1, ATP9A, BRF1, CNP, ABAT, NRXN3, PTPRM, COL6A6, NR1I2, GUCY2F, ZNF835, GTF2F1, RRP12, ERC1, PDYN, MAP6, SSRP1, EIF3C, HLA-DQA1,
FBXO16, AP2S1, MGC27345, NIPAL3, MEIS2, TXNRD2, ANKAR, KCNIP1, PCNX2, WDR19, TELO2, ATP6V0C, YWHAB, IFT172, PRPF19, GPR160, LIAT1, CELF1, PCSK1N, MRI1, CFAP69, EPHX1, TAOK3, ZNF500, WARS1,
KIF25, PEDS1, FCSK, HSD17B12, TSNAXIP1, CHST5, TRIM68, PGBD3, CLDND2, SMARCA4, TM9SF4, CGN, RXRG, SEPTIN12, SLMAP, OPA3, ABCC5, OIT3, FHDC1, USP21, C11orf65, SDR42E1, PI4KA, ADGRL2, LRMDA,
HAR1A, UBE2O, UGGT1, RADX, UNK, B3GNT1, TSPAN4, NOP2, SLIRP-OT1, TNNC2, PMS2, ANKRD17, KIF1A, ELP4, ANGPT2, KLC3, ABR, METTL26, SLC29A3, NCOR1, THRAP3, SARM1, DHX57, RD3, LEO1,
SCFD2, NPIPB4, PRUNE1, DGKD, NPY2R, COQ2, TMEM158, WDR83OS, CFAP44, LOC729732, PCDH19, RSPH14, ZC3H11D, GLYR1, PTPRF, MLLT1, AK5, ACAP1, TBC1D31, GABRE, NEU4, PPM1M, TENT5A, ZNF462, ENOX2,
SIL1, PTPRN, UBE4B, CRTC2, CBX1, DLK1, RIPOR2, CHGA, ADD1, TDRD1, TEX14, PCYT1B, CDH10, NSD1, DNAJA4, EMC8, TNFAIP3, RAB36, COL4A2, NOS2, HSPBP1, TDRD12, CALB1, LRRC19, HSD17B2,
RASAL1, BACE1, SNU13, DIRAS3, WASF3, BTN2A1, NOG, AK8, CHD8, POLDIP2, CADM1, SFTA3, MYORG, PRSS50, RNF145, DNAH1, MOV10, STK26, CEP250, LRSAM1, STARD7-AS1, PRB1, POTEJ, CRELD1, CCNT1,
DTX3, KLK13, CD27, KAT6A, FERMT1, LYST, MROH5, C9orf43, CNTNAP2, LMO7DN, RNF167, TCF20, NCSTN, RNF123, TLE2, CRIPAK, TTBK1, ZNF554, TERF1, KLHL25, GOLGA8A, PLD6, SLC32A1, DVL3, SPEN,
TMEM176B, RSPH4A, PHF3, AFTPH, NRBP1, INPP5J, LOC401357, CRABP1, TMEM130, XPO6, P4HB, MGRN1, GNG8, MRTFB, GEMIN5, MLF2, SLC38A10, RSPRY1, IPO4, POTEM, GRM8, TMEM132C, MYO1D, WBP11P1, HEXIM1,
ATXN3, ERMP1, NTSR2, CRYBG2, OSMR, METTL16, AP1G1, PRRC2A, SCN1A, LRPAP1, PDE8B, ARIH1, TMEM115, GRIN3B, LINC00597, OLFM4, CES2, GAK, MKRN1, GOLGA8O, SFMBT1, LOC100287525, ZNF335, H4C3, PSAP,
SERTAD4-AS1, PPP2R5D, AP2A2, CREBBP, BRD9, SHC3, RAPGEF6, GNL3L, SPTA1, TSSK2, FAM135B, SRSF4, TRIM17, RNASET2, C6orf132, ATP9B, GABRB1, KCNAB2, SPINK5, SEC16A, ADGRB2, PACS1, SPINK1, ARL8A, NEB,
GPR149, PLXNC1, CXCL14, PDCD11, TLCD4, DNAJB2, STXBP1, TOMM40L, PREPL, HUWE1, GREM2, PTOV1, ACOT2, ZER1, WWOX, BLOC1S3, SHC2, SZT2, CALN1, STK24, CETN2, ADAM22, ZDHHC24, TRAPPC1, TACC2,
NCKAP5L, TLCD3B, DHRS13, CACNA2D3, CATSPER2, TMEM201, SLC22A17, VAT1L, ZDHHC5, KIAA1191, CFAP410, TRO, SLC5A6, CPT1C, TNPO2, PNISR, PLEKHH2, NEURL4, CD200, TARDBP, NNAT, KANSL3, P4HA3, CLASRP, RAB11FIP4,
LUZP1, CCDC30, TBC1D25, ATP1A4, PCDHGA12, MAPKBP1, PILRB, NTN5, SV2A, BCAR4, SLC9A8, CRELD2, TACC1, SLC39A7, ZNF655, SMIM24, RAB9B, VHL, RGS14, CALCR, EYA2, PACSIN1, CFAP251, WDR73, MED12,
VANGL1, SSU72, EIF2AK4, SCTR, DDX51, HNRNPR, TOX2, SCAMP3, GSG1L, LAMC2, WWP2, NAIF1, ASPNAT, PPP2R1A, ELK4, LOC729680, MGC39545, TRPM7, KCTD8, TCAP, SPATA33, RBFOX3, PNCK, SPACA9, UBR1,
LOC100128239, MSANTD1, SLC22A16, ENTPD4, SAMD3, CIT, CALM3, IFT22, NMT1, NOMO1, FBXW4P1, BTN3A3, GSX2, SEC61B, LOC339352, DKC1, ADGRG1, CACNA1F, KRT25, YEATS2, USP9X, EDF1, AP2B1, KRTCAP2, LOC441124,
SLC7A5, PIGT, BTN3A1, CFAP100, RADIL, GPR88, STX16, COL22A1, NFS1, RAB35, CCDC6, TFPT, GP6, PEG3, B9D2, FZD5, SDF4, DGLUCY, AMD1, NHP2, COLGALT2, RUNDC1, NELFE, TRIM29, KIF3B,
FYN, SERPINB9P1, URB1, RNASE2, TCEAL2, ZYX, ATP13A1, TCAF1, ABHD17C, POPDC2, IRF2BP2, ZDHHC7, DDX42, CAMK2A, NPAS2, DGCR2, MAST3, BIN1, NPIPA5, TESK1, MACC1, LOC442113, TRIB2, MYH10, CFAP47,
NUDT9, BTBD2, ACO2, SMAD1, PAK6, MMP2, TBC1D5, DUSP28, GDA, ZNF827, TSPYL4, ZFHX4, ZNF300, IGLL3P, ZMIZ1, SCAMP4, GTF3C4, RNF112, NMUR1, TMEM196, KCNQ5, ACBD6, PRR34, CYP2C18, RYBP,
SMPD3, RBMS3, MIPOL1, WFDC11, RBM10, NXF1, PTH1R, CD276, ARHGEF17, PABPC1L2A, SPOP, VPS35, FIP1L1, INTS3, RAB25, DGKG, GPR137, LOC100287049, PLEKHG3, ALPI, SPOCK3, SLC38A12, SLC30A3, PLCXD1, AOC3,
HEY1, RANGRF, PRCC, SH3GLB2, BRD3, ACAD9, OSBP2, CAD, ZNF653, IMPG1, CLBA1, ADRA1B, CALCOCO1, FAM120A2P, ECD, TRIM66, DYNC2H1, VARS2, CNDP1, CCDC93, C1QTNF6, ARHGAP35, SLCO4A1, SLC5A12, RPL23AP64,
SOX13, SMPD1, KCNK12, ETFDH, TRABD2B, FIZ1, ITGBL1, HMGA1, YPLR6490, FAM167A, SLC39A4, CDYL2, FGD3, YWHAZ, SETD3, C1orf116, NPIPB8, EFNB3, CA11, NBPF1, SYNDIG1L, TOGARAM2, CAPN9, CKAP5, NKRF,
MC1R, COBLL1, CCT7, TCOF1, ITGAM, MYH3, ELP1, THRB, FBXL21P, RBM42, NPIPB5, SLC9A5, HSPB9, VPS11, LRRC37A16P, ALLC, YWHAQ, PIANP, SNX27, RTL10, TRRAP, KBTBD11, DMAP1, ARFGEF2, DDR1,
ALOX12, TAMALIN, RANGAP1, CD5, IL1RAP, LAMP3, L3MBTL4, ESS2, YY2, PTPRE, CFL1P1, CLPP, RBFOX1, LASP1, FAM225A, ANXA9, SEMA3G, PPARGC1B, DRC7, PLEKHM2, HRK, MAP2, SORCS3, ARC, SETDB1,
LOXL1, NMNAT1, AKAP14, PSMD3, LOC100240734, P4HTM, MAST2, POLRMT, BEX4, ZNF174, COQ10A, MAP2K1, METTL2B, NADSYN1, KCNH1, DBT, SCARF2, HRH1, CFAP119, PDRG1, CYP2S1, MGAT5B, SHB, SOWAHD, CPT1B,
BTBD9, EIF2AK1, DCAF5, RABL2B, MFF, CCL3L1, IFT54, CYB561A3, TXLNA, TMEM63C, ZNF436, GUCY2D, NKG7, GPR26, HBQ1, NDUFA3, RFNG, MPRIP, TNNT3, WASH3P, MTRR, OR2L3, SLC25A48, SPATA6L, KL,
ANKRD54, PNMA3, CABLES1, UBR4, AKAP1, LOC442572, DRC4, AKAP17A, TEX19, MEF2A, HAPLN4, INCENP, EPM2AIP1, PARM1, DEFA5, RPH3A, CACNG2, AAGAB, SYK, OR2T8, PABPC1, LINC01061, LOC100128398, H3-3A, GCNT3,
LAMTOR1, NPHP1, NOL8, PCNX1, CEP72, MSR1, CALML3, LOC728485, CYP27B1, ATP2A3, PSMB4, CHN1, LOC90784, LOC284600

Low expression (324):
ANKRD2, RNFT1, FOXI1, SSX9P, ZNF571, OTUD6B, EIF1AX, BATF2, DEFB104A, ATP5PB, IQCF2, IL13, NIPSNAP3B, CCDC125, TRPC2, SPO11, TMEM165, OR2M3, KIR3DL1, ARL11, KRTAP3-3, MYH7B, SRD5A2, CEBPG, M1AP,
KLF10, TMCO2, KRTAP1-4, AMTN, MUCL1, RUNX2, IZUMO2, MAPK8IP3, SEMA7A, PWAR5, LOC100130285, RECQL, ALOX15, RNF17, ALDOB, FAM216B, SS18, SHOX2, E2F3, ZNF404, MEP1A, DMAC2L, TMEM190, TFDP1, ZNF107,
GPR183, SGMS1, PRAMEF12, PCK1, S1PR3, SRRM5, DCANP1, UNCX, SPATA31D1, NAPB, PTPN7, ABRA, LGALS9, EEF1A1P32, TRIM10, DNASE2B, LCT, PRADC1, LCN8, CBY3, TENT5B, DMBX1, RUSC1-AS1, SURF1, LDB3,
OR6N1, NKX2-3, NLRP5, ZNF274, MAGEB1, PIK3AP1, CAPZA2, SLC12A3, OR2F1, MOGAT1, DYNLT2, CBR4, TNIP3, TPT1P8, MIMS1, NIPSNAP3A, OAS1, LRRC3, SPATA31H1, RBBP9, ETAA1, HNF4A, ZDHHC19, PLA2G2C, TTC22,
ADPGK, CLLU1-AS1, HPD, HIPK2, CIBAR1P2, CASZ1, LOC90246, PRSS33, FIGLA, CPED1, GTF2F2, CFAP45, CCL5, PANK1, LHX2, KRTAP19-4, TPT1P13, LOC440173, RPGRIP1, DGKH, RHPN2, BHMT, CRYBA2, SMCR8, SPI1,
UGT3A2, ANKRD7, RIPPLY1, GPRC5A, DCUN1D1, LIMS1, ZNF812P, TMED6, ZBTB41, GAL3ST2, LYPLA1, TRMT1L, SYT8, SRP9, MAGEA1, CCL13, HTR1A, LOC392352, OR10W1, LOC729839, ZNF137P, PRDM8, FAM76A, ZNF845, NMS,
LOC727916, SIT1, CPN1, LCE3A, SLC6A4, ANXA8, PLA2R1, C1GALT1C1, SMG1P2, LOC729222, PAPPA2, RAB17, CCDC170, SLC2A4, TGM5, ZNF485, PDSS2, PIK3C2G, ZNF28, SCIMP, CST6, POFUT1, CHMP5, ZNF718, ADAM32,
TMPRSS7, ZNF823, TMEM9, LCK, C18orf32, MSANTD4, MAIP1, LRRC71, LINC01346, LOC728637, SPCS3, COA5, SERPINA4, ZNF496, TMEM14EP, ACSBG2, FCGR2A, MYO1G, QTMAN, ZBTB8OSP1, PKDCC, SLAMF9, IL17F, PDE3A, BMPR2,
RRM2B, KRTAP20-2, LRP2, GGN, FLG, ADAM33, ZNF525, CCNC, L1CAM, SNX20, ARID5A, PODN, CAB39, GGCT, ZNF625, ZNF267, TRDN, DEFB126, TGDS, NDUFB5, LINC01548, RAP1A, CRCT1, ESD, LCE1F,
TEKT4, PRSS21, KRT27, SAXO1, MED31, ZNF813, SYNGR4, PLCXD2, PCGF6, SLC22A20P, RAB4A, PPP1R27, LHX1, SERPINA3, SNX14, EOLA1-DT, ZBTB20-AS1, NCF4, KDM7A, OR10K1, ZNG1F, ZBTB1, CD177, ZNF713, FBXL19-AS1,
FGFR4, DNAL4, CEACAM6, STYX, TM4SF4, XAGE2, NOBOX, DCUN1D5, GJB7, OR2Z1, C11orf86, NECAB3, CCDC198, OTC, LOC441666, URAD, ATG5, ABCG5, PITPNB, OR5T2, SERPINE1, TPO, IAPP, NCKAP1, INHBC,
STIMATE, PTPRCAP, KLK6, MYL2, HOXD9, C11orf52, TGFBR3, SPATA25, NRN1, LINC00661, IL32, MAL, ZBTB11, HCP5, FLJ45513, ATP5PDP3, GPR31, S100A9, CCL22, IL34, PPIAP26, FDX1, ATF7, VSTM5, ZNF761,
AMBP, IP6K3, TMC3, AIPL1, ZNF702P, PSMC6, LOC342541, FOXN1, KRT78, CD37, MDP1, SLC35B2, LOC727930, SCGB2B2, HOXC6, RBX1, UGT2B15, CT62, SLC18A1, RIOK3, STMP1, IMPG2, SPRR3, ZNF99
